Organism: Homo sapiens
Source: Enrichr library Rummagene transcription factors
Set type: gene sets mined from supplementary tables of open-access papers
Resource: https://rummagene.com/

Genes (11):
TCF12, SMARCB1, PAX5, JUND, ZEB1, ELF1, CREB1, NCOR1, HCFC1, STAT1, FOXA1

Set: PMC7426400-Data Sheet 1.docx-23-ATF1 ATF1
Study: PMC7426400
